regulation of triglyceride biosynthetic process (GO:0010866)
Homo sapiens, miEAA, GO Annotations indirect mature

microRNAs (142):
hsa-miR-122-5p, hsa-miR-1227-3p, hsa-miR-1247-3p, hsa-miR-1269a, hsa-miR-1269b, hsa-miR-127-5p, hsa-miR-1273h-5p, hsa-miR-1297, hsa-miR-1304-3p, hsa-miR-1306-5p, hsa-miR-1307-3p, hsa-miR-1343-3p, hsa-miR-143-5p, hsa-miR-149-3p, hsa-miR-155-5p, hsa-miR-1827, hsa-miR-216a-5p, hsa-miR-216b-5p, hsa-miR-219b-3p, hsa-miR-23a-5p, hsa-miR-23b-5p, hsa-miR-25-5p, hsa-miR-26a-5p, hsa-miR-26b-5p, hsa-miR-302f,
hsa-miR-30b-3p, hsa-miR-30c-1-3p, hsa-miR-30c-2-3p, hsa-miR-3135b, hsa-miR-3192-5p, hsa-miR-3199, hsa-miR-320e, hsa-miR-365a-5p, hsa-miR-365b-5p, hsa-miR-3689a-3p, hsa-miR-3689b-3p, hsa-miR-3689c, hsa-miR-3689d, hsa-miR-373-3p, hsa-miR-377-5p, hsa-miR-3928-5p, hsa-miR-3929, hsa-miR-4252, hsa-miR-4264, hsa-miR-4284, hsa-miR-4432, hsa-miR-4438, hsa-miR-4465, hsa-miR-4466, hsa-miR-4478,
hsa-miR-4486, hsa-miR-4522, hsa-miR-4529-3p, hsa-miR-4537, hsa-miR-455-3p, hsa-miR-4635, hsa-miR-4638-5p, hsa-miR-4649-3p, hsa-miR-4649-5p, hsa-miR-4695-3p, hsa-miR-4722-5p, hsa-miR-4728-5p, hsa-miR-4768-3p, hsa-miR-4772-3p, hsa-miR-4793-3p, hsa-miR-4797-3p, hsa-miR-485-5p, hsa-miR-498-5p, hsa-miR-5001-3p, hsa-miR-5009-5p, hsa-miR-504-3p, hsa-miR-5089-3p, hsa-miR-509-3p, hsa-miR-513c-5p, hsa-miR-514b-5p,
hsa-miR-5186, hsa-miR-550b-2-5p, hsa-miR-552-3p, hsa-miR-5571-3p, hsa-miR-562, hsa-miR-569, hsa-miR-5690, hsa-miR-5697, hsa-miR-5698, hsa-miR-589-3p, hsa-miR-6086, hsa-miR-6134, hsa-miR-6499-3p, hsa-miR-6504-3p, hsa-miR-6512-3p, hsa-miR-6516-5p, hsa-miR-658, hsa-miR-660-3p, hsa-miR-661, hsa-miR-665, hsa-miR-6720-5p, hsa-miR-6722-5p, hsa-miR-6729-5p, hsa-miR-6736-3p, hsa-miR-6741-3p,
hsa-miR-6742-3p, hsa-miR-675-5p, hsa-miR-6778-3p, hsa-miR-6779-5p, hsa-miR-6780a-5p, hsa-miR-6783-3p, hsa-miR-6785-5p, hsa-miR-6787-3p, hsa-miR-6788-5p, hsa-miR-6791-3p, hsa-miR-6799-5p, hsa-miR-6806-3p, hsa-miR-6808-5p, hsa-miR-6819-3p, hsa-miR-6829-3p, hsa-miR-6836-3p, hsa-miR-6849-3p, hsa-miR-6851-5p, hsa-miR-6852-5p, hsa-miR-6854-5p, hsa-miR-6877-3p, hsa-miR-6880-5p, hsa-miR-6883-5p, hsa-miR-6884-5p, hsa-miR-6889-3p,
hsa-miR-6890-3p, hsa-miR-6893-5p, hsa-miR-7106-5p, hsa-miR-7151-3p, hsa-miR-7160-5p, hsa-miR-766-3p, hsa-miR-7703, hsa-miR-7843-3p, hsa-miR-7847-3p, hsa-miR-8052, hsa-miR-8058, hsa-miR-887-5p, hsa-miR-890, hsa-miR-935, hsa-miR-939-3p, hsa-miR-940, hsa-miR-98-5p
